# Potocki-Shaffer syndrome ORPHA:52022

Organism: Homo sapiens
Source: Enrichr library Orphanet Augmented 2021
Set type: genes associated with a disease
Resource: http://www.orphadata.org/

Genes (103):
- CSPG4P11 (chondroitin sulfate proteoglycan 4 pseudogene 11)
- COPG2 (coat protein complex I subunit gamma 2)
- RAB11FIP5 (RAB11 family interacting protein 5)
- BACE1 (beta-secretase 1)
- FGD1 (FYVE, RhoGEF and PH domain containing 1)
- ANKFY1 (ankyrin repeat and FYVE domain containing 1)
- EXOC7 (exocyst complex component 7)
- TCAF1 (TRPM8 channel associated factor 1)
- MFGE8 (milk fat globule EGF and factor V/VIII domain containing)
- ERC1 (ELKS/RAB6-interacting/CAST family member 1)
- KIRREL1 (kirre like nephrin family adhesion molecule 1)
- PTPRS (protein tyrosine phosphatase receptor type S)
- ARHGEF25 (Rho guanine nucleotide exchange factor 25)
- CYTH3 (cytohesin 3)
- ADGRA2 (adhesion G protein-coupled receptor A2)
- LOXL2 (lysyl oxidase like 2)
- EXT2 (exostosin glycosyltransferase 2)
- PHF21A (PHD finger protein 21A)
- NAV1 (neuron navigator 1)
- FKBP9 (FKBP prolyl isomerase 9)
- CAPRIN1 (cell cycle associated protein 1)
- THBS3 (thrombospondin 3)
- NLGN2 (neuroligin 2)
- ZMYM3 (zinc finger MYM-type containing 3)
- MAST2 (microtubule associated serine/threonine kinase 2)
- ZNF618 (zinc finger protein 618)
- MRC2 (mannose receptor C-type 2)
- GPR107 (G protein-coupled receptor 107)
- GTF3C1 (general transcription factor IIIC subunit 1)
- ZNF629 (zinc finger protein 629)
- IPO9 (importin 9)
- AFF4 (ALF transcription elongation factor 4)
- PRRC2B (proline rich coiled-coil 2B)
- CUL7 (cullin 7)
- ARHGAP35 (Rho GTPase activating protein 35)
- PIP4K2B (phosphatidylinositol-5-phosphate 4-kinase type 2 beta)
- SUPT6H (SPT6 homolog, histone chaperone and transcription elongation factor)
- GLG1 (golgi glycoprotein 1)
- CRTAP (cartilage associated protein)
- CD99L2 (CD99 molecule like 2)
- GALNT2 (polypeptide N-acetylgalactosaminyltransferase 2)
- FKBP10 (FKBP prolyl isomerase 10)
- SMG6 (SMG6 nonsense mediated mRNA decay factor)
- PLOD1 (procollagen-lysine,2-oxoglutarate 5-dioxygenase 1)
- HDLBP (high density lipoprotein binding protein)
- SETD5 (SET domain containing 5)
- RGP1 (RGP1 partner of RAB6A GEF complex)
- ATRN (attractin)
- EVC (EvC ciliary complex subunit 1)
- DYNC1H1 (dynein cytoplasmic 1 heavy chain 1)
- ADGRB2 (adhesion G protein-coupled receptor B2)
- ALX4 (ALX homeobox 4)
- CNTNAP1 (contactin associated protein 1)
- ABL1 (ABL proto-oncogene 1, non-receptor tyrosine kinase)
- TMEM184B (transmembrane protein 184B)
- POFUT2 (protein O-fucosyltransferase 2)
- ANKRD52 (ankyrin repeat domain 52)
- USP22 (ubiquitin specific peptidase 22)
- ANTXR1 (ANTXR cell adhesion molecule 1)
- RUSC2 (RUN and SH3 domain containing 2)
- ATN1 (atrophin 1)
- SAMD4B (sterile alpha motif domain containing 4B)
- MYH10 (myosin heavy chain 10)
- GBF1 (golgi brefeldin A resistant guanine nucleotide exchange factor 1)
- PLXNA1 (plexin A1)
- SCARF2 (scavenger receptor class F member 2)
- OCRL (OCRL inositol polyphosphate-5-phosphatase)
- PRPF8 (pre-mRNA processing factor 8)
- FAM168A (family with sequence similarity 168 member A)
- MBTPS1 (membrane bound transcription factor peptidase, site 1)
- GPSM1 (G protein signaling modulator 1)
- MAP4 (microtubule associated protein 4)
- AP2B1 (adaptor related protein complex 2 subunit beta 1)
- UBFD1 (ubiquitin family domain containing 1)
- NFE2L1 (NFE2 like bZIP transcription factor 1)
- ZBTB47 (zinc finger and BTB domain containing 47)
- GPR161 (G protein-coupled receptor 161)
- GANAB (glucosidase II alpha subunit)
- TP53BP1 (tumor protein p53 binding protein 1)
- TBX18 (T-box transcription factor 18)
- CTIF (cap binding complex dependent translation initiation factor)
- EXTL3 (exostosin like glycosyltransferase 3)
- GLIS2 (GLIS family zinc finger 2)
- MTCL2 (microtubule crosslinking factor 2)
- P3H1 (prolyl 3-hydroxylase 1)
- LAMB1 (laminin subunit beta 1)
- SELENON (selenoprotein N)
- SKI (SKI proto-oncogene)
- SLC12A4 (solute carrier family 12 member 4)
- AP2A2 (adaptor related protein complex 2 subunit alpha 2)
- P3H3 (prolyl 3-hydroxylase 3)
- DCTN1 (dynactin subunit 1)
- LLGL1 (LLGL scribble cell polarity complex component 1)
- MPRIP (myosin phosphatase Rho interacting protein)
- CLSTN1 (calsyntenin 1)
- DLG5 (discs large MAGUK scaffold protein 5)
- TUB (TUB bipartite transcription factor)
- HUWE1 (HECT, UBA and WWE domain containing E3 ubiquitin protein ligase 1)
- MEGF8 (multiple EGF like domains 8)
- KIF7 (kinesin family member 7)
- BCORL1 (BCL6 corepressor like 1)
- COL6A1 (collagen type VI alpha 1 chain)
- CKAP5 (cytoskeleton associated protein 5)
